# Hepatitis C virus genotype 6 E2 protein

Organism: Homo sapiens
Source: Enrichr library Virus-Host PPI P-HIPSTer 2020
Set type: human proteins that interact, or are predicted to interact, with a virus or viral protein
Resource: http://phipster.org/

Genes (17):
- FN1 (fibronectin 1)
- STAT1 (signal transducer and activator of transcription 1)
- CD8A (CD8 subunit alpha)
- IGSF9 (immunoglobulin superfamily member 9)
- RBL1 (RB transcriptional corepressor like 1)
- SIRPB2 (signal regulatory protein beta 2)
- MDM2 (MDM2 proto-oncogene)
- STAT3 (signal transducer and activator of transcription 3)
- RB1 (RB transcriptional corepressor 1)
- TRGV3 (T cell receptor gamma variable 3)
- GRB2 (growth factor receptor bound protein 2)
- SRC (SRC proto-oncogene, non-receptor tyrosine kinase)
- VCAM1 (vascular cell adhesion molecule 1)
- ITGA4 (integrin subunit alpha 4)
- BRCA1 (BRCA1 DNA repair associated)
- CTLA4 (cytotoxic T-lymphocyte associated protein 4)
- ATM (ATM serine/threonine kinase)
